Organism: Macaca mulatta
Source: Gene Ontology annotations
Aspect: biological process
Evidence codes: IBA biological aspect of ancestor; IEA electronic annotation

Genes annotated directly (2):
- ADIPOR1 (adiponectin receptor 1): involved in, IBA; IEA
- ADIPOR2 (adiponectin receptor 2): involved in, IEA; IBA

Genes annotated directly: involved in, IEA (4):
ADIPOQ, APPL2, APPL1, PRKAA2

GO term: adiponectin-activated signaling pathway
The series of molecular signals initiated by adiponectin binding to its receptor on the surface of a cell, and ending with the regulation of a downstream cellular process, e.g. transcription.
Identifier: GO:0033211
Synonyms: adiponectin-mediated signalling pathway
Parent terms: is a hormone-mediated signaling pathway; is a cytokine-mediated signaling pathway
